# retinal outer nuclear layer

Organism: Danio rerio
Source: FishEnrichr library Anatomy GeneRIF Predicted zscore
Set type: genes predicted for the term from their co-expression with genes already linked to it

Genes (33):
adcyap1a, atp6v1h, b3glcta, diaph2, elovl4b, gata4, gnat2, gnb5b, grid2, guca1c, hspb7, kcnh6a, kcnn1b, kera, lgr4, mul2, myripb, ndrg1b, ndrg4, nkx2-5, nppa, opn1sw2, pax7a, pax7b, pcdh19,
pitx2, popdc2, prom1b, rho, rnf207b, tet3, tnksb, unc119a1
